# RIFABUTIN

Organism: Homo sapiens
Source: DSigDB
Evidence: text mining of abstracts

Genes named with it (5):
- ATP4A (ATPase H+/K+ transporting subunit alpha): PMID 22735872, 20485704, 21873820, 22928895, 23072648, 20353303
- CD4 (CD4 molecule): PMID 21388558, 23682586, 21418688, 24303220, 24777631, 23099850
- CDT1 (chromatin licensing and DNA replication factor 1): PMID 19676042, 24060875, 24060875, 22644026, 23136913, 24777631
- CYGB (cytoglobin): PMID 24155058, 22236925, 24200269, 21348537, 23367659, 24060875
- HLP (hyperkeratosis lenticularis perstans): PMID 22236925, 21061564, 21856291, 24060875, 22644026, 22009620
